ZNF528 (zinc finger protein 528)
Homo sapiens, ChEA3 tissue library, circulatory

Content: genes co-expressed with the factor in samples of this tissue

Co-expressed genes (300):
ZNF25, ZNF441, FBXL4, ZNF841, SH3YL1, ZNF605, SYNE1, NEK1, JMY, FER, FBXO25, NPHP3, TRPM7, NCOA2, ZNF558, ZBTB41, MXI1, RABGAP1L, BMPR1A, MLH3, ZC3H6, ZNF44, ZNF470, FRS2, ZNF160,
ATXN1, ZFP28, PPM1A, CLK4, PURA, IGIP, BCLAF3, TUBE1, RUFY3, ZNF780B, CPLANE1, ZNF91, ZNF549, SPEF2, ZDHHC17, SSPN, ZNF248, CCDC91, CCDC144BP, ZMYM6, IFT80, PLEKHA5, ZNF621, ZNF606, MON2,
ZNF717, OXR1, DTWD1, PRDM5, PBX1, CFAP44, PPIP5K2, NR1D2, PRKG1, TFDP2, ASAH1, ZNF559-ZNF177, BTAF1, ALMS1, ZNF83, KANSL1L, FBXO32, CARF, ZNF224, ZNF12, ZNF577, NR3C1, DZIP3, ARHGEF9, GK5,
TTC14, PJA2, BLTP1, TCP11L2, TRPC1, BEND6, MYO9A, VWA8, ZNF548, GOLGA8N, TDRD3, TPTEP1, KAT6B, ZNF615, MAGI2, RNPC3, RGPD6, AC024560.3, ZNF808, POLK, DMXL1, TCTN1, ZNF134, NF1, GABPB2,
VPS13B, ZNF844, ZNF594, NBEAL1, MINDY2, ZNF226, USP45, CYP4V2, VPS13A, ZNF280D, KIAA0232, MTURN, MAP4K3, THAP6, ZNF780A, ZNF415, DYRK2, SNX13, KDM4C, NCOA3, ZNF471, PEAK1, LNPK, ZNF529, TMEM106B,
RELCH, TTLL7, HEMK2, EFHC1, ZNF655, PEX1, CHD9, ABAT, MBD5, LAMA2, TEX9, KCTD18, GPR135, TSC1, MYSM1, ZNF626, CLHC1, UBE3A, OSBPL8, KCNT2, PLA2G12A, ETFDH, ZNF283, ZNF667, PPP1R12A,
ERCC6L2, CCDC146, RGPD8, ZNF638, NHS, ZNF546, SMAD4, AOPEP, TRIM23, SPG11, ZNF514, MAML2, TRIQK, LONP2, SHC4, MAPDA, PLEKHA2, PCNX4, BEST1, ABCA9, ZNF736, RAB11FIP2, RSPH3, BLTP3B, DYNC2I1,
EVI5, ZNF568, CDC14B, ZRANB1, CECR7, ABCA1, ARHGAP12, DBT, ZSCAN30, ASH1L, ZNF148, TBC1D32, UGGT2, RANBP3L, SHPRH, MEF2A, PYGO1, MIA2, ZNF37A, POLI, ZNF136, CEP350, PPP1R12B, TTBK2, RNASEL,
ZNF197, EPHX2, RNF170, GTF2IRD2B, RP11-504P24.3, UBR3, DENND1B, MAP9, OGA, NAB1, PTCD2, STK3, CDKL5, ZNF264, ZNF417, TNS1, MKLN1, SOS1, ZNF439, AP000857.2, TMEM67, PIK3C3, RASAL2, CAPS2, SLC25A36,
BMS1P2, OGT, MICU3, SLC35A3, ITGA1, UBN2, CBLB, KIF27, ZNF141, AKAP9, WHAMMP2, METTL15, POLR1HASP, INPP4B, S100PBP, HYDIN, CLN5, HECTD2, UBR2, CCDC122, CLOCK, ARID2, METTL6, EXOC6B, SERINC1,
ZNF37BP, MRPS31P5, PDE4DIP, ZBTB38, PTGR2, ARHGAP5, ERBIN, ZNF555, GATAD1, DTWD2, CCDC171, ZNF875, RALGAPA1, PARM1, KIAA1614, PHF3, MARK3, EFCAB6, SSBP2, EPM2AIP1, EFCAB13, LYST, GPR52, ARHGAP42, TBL1XR1,
NIBAN1, AC069063.1, ELF2, KIAA0825, CCDC144A, CCDC30, DPH6, MTO1, TRIM4, RP11-274B21.1, TENT5A, PUS7L, ZNF225, FGGY, LRIG2, DMD, AHI1, SPAG9, STAM2, SGCD, ZNF880, NOTCH2NLA, DPY19L2, ZNF791, CAPN7
